Organism: Homo sapiens
Source: ChEA3 tissue library, fibroblast
Content: genes co-expressed with the factor in samples of this tissue

Co-expressed genes (300):
POLB RP11-742D12.1 RP11-311D14.1 RP11-585K6.2 RPL32P28 RPL38P3 RP11-108K3.5 RSL24D1 LTAP1 AC096649.1 SLC35A2 RP11-302F12.1 AKIRIN1 RPL23AP91 BAAT TMEM54 RPS20P4 CRADD RP11-159H10.1 RP11-466F5.3 RPL12P26 RPS18P1 CTD-2272G21.2 PPIAP15 RP5-828K20.1
GRHPR DUSP22 PDCD5 RAB18 RP11-255I10.1 RPL36AP21 IST1 NCBP2AS2 PDCD5P2 RP5-1097F14.1 CTD-2021K4.1 RPL32P33 TIMM17A DDX6P2 AC092570.3 GPHRA ANKRA2 RAC1P5 RP11-553E24.1 CHMP2A PPTC7 PPP1R2B COX7A2 PPID ZFAND6
SPACA7 GAPDHP32 AL022237.3 RPL22P11 CDC26 KRT18P21 MRPS10P1 PCDHB19P RP11-346M5.1 RPL7AP3 AC004461.4 RPS10P5 RPL36AP13 AC093142.2 RP11-289K10.1 DCAF13 GATC BCAS2 PSMA4 ZNF839 LAMTOR4 RP11-85L21.5 RPL7P60 HNRNPH2 RP11-451H23.1
ASF1A PDCD10 TCEAL8 RP11-200A13.2 RP11-599B13.6 TMEM167A RPS24P18 PGGT1B RP11-175I17.6 RP11-328L11.1 GAPDHP23 DPM3 SPCS2 RP11-574K11.27 GS1-21A4.2 SMN2 DCPH1 BOLA3P1 RP11-275I14.2 EID1 DYNLT4 CCNH ITGB1BP1 COPS9 MED4
EIF3M RP11-365O16.1 KATNBL1 NT5DC2 RP11-713H12.2 BZW1 ACTR6 CLIC1P1 NDUFS5 ZNF593 MRPL13 SRP9 DENND2C CCDC43 CAPZA2 GTF3C6 HSPD1P5 RNF13 RNF2 PYROXD1 RAB1A RP11-445N18.3 EMC6 RPL21P107 LSM1
SUB1 NDUFV2P1 VPS37A AMN1 RAMAC SUMO1 EIF4E RPL6P25 VPS29 CYCS AK6 BSCL2 SRP14 RP11-42O15.2 DPY30 RP11-306I1.1 RP11-558O12.1 PPIL1 AGGF1P3 RP11-83J16.1 HBS1L EML5 UTP11 ANTKMT YWHAZ
GAPDHP67 ZNF22 SPA17 C18orf32 DSTN GLRX3 HMGN2 WDR20 PDE4DIPP4 SRA1 NFU1 TFPI TCEAL7 PTGES3 MINDY3 RP11-392A14.9 UQCC5 AC013267.1 RPSAP74 DGKG GGPS1 AC008753.3 ARL2BP DNAAF2 MTCP1
PSMA2 RP11-321A17.3 UMPS NDUFB3 RP11-344H11.5 RP11-568J23.1 MRPL18 SKP1 KRT18P26 MOB4 NDUFA5 CNBP YAE1 PRDX3 PAIP1 SEC61G DPH6 PSMD14 RP11-146F11.4 PRR30 ARL5A H3-3B RP11-244J10.1 ESCO1 RITA1
NIN COX16 PYURF FFAR1 CAPN7 TEKT5 TAF9 RP11-242C24.2 HIBCH SELENOK CWC22 CNN3 RAB2A MMADHC SF3B6 HMGN1P10 UBE2D3 LAMTOR5 MRPS10 FRG1HP STARD4 RP4-583P15.14 ABI1 RAP1B NDUFA8
BTF3L4 MAGOHB LSM6 UBLCP1 GLMN RLIG1 ARMC1 ARLN RP11-210K20.6 RPS13 TIMM23 GET1 HSPE1 MYL12AP1 THUMPD1 NOP16 SSBP1 HSPA14 HMGN2P17 GGCT GDI2P2 MRPL3 PAK1IP1 PSMD6 TXNDC9
MSMO1 CCDC12 BBOX1 AC243756.1 ATG5 EAPP CD164 PFN2 UBE2D1 CSNK1G3 RNF8 CCDC112 RPE EIF1B PIBF1 GAPDHP46 ANKRD49 MZT1P2 GALNT4 TPO PTMAP3 GATB SC5D MED20 CALM2
MED21 PSMA1 CMC1 ATP6V1D SNRPE RP11-314A20.1 GABARAPL2 GOLT1B SOX11 PSMA3 LYSMD1 NDUFV2 ZNF93 HNRNPH1 RP11-165H4.2 ARF4 RBIS EIF2B3 TSPAN6 PSMD4 OR7E162P METTL5 TP53RK RPS3AP2 LDHB

Transcription factor: ZNF143 (zinc finger protein 143)
